# SNAPC4 (small nuclear RNA activating complex polypeptide 4)

Organism: Homo sapiens
Source: TransmiR v3, literature

Regulated microRNAs, direction not stated (1):
- hsa-mir-32: HCT-116, DNA pull-down assay and mass spectrometry (MS); PMID 30881496
